# Precursor B-Cell Lymphoblastic Leukemia-Lymphoma

Organism: Homo sapiens
Source: Enrichr library DisGeNET
Set type: genes associated with a disease
Resource: https://www.disgenet.org

Genes (101):
CD6 IL15 ATF7IP CD79B INSR TP53 PKNOX1 MPO DUSP6 IGL TPBG BTK LTA4H FUT4 ALOX5 CSF2 KMT2A TARP IL7 TRGC1 ABL1 NR3C1 ARHGAP24 IL1B COX7A2L
HLF PCM1 MAPRE2 TGFB1 IGH STAT3 CXCL12 CREB1 BCL2 CCN2 PHF6 MGA MME TRBV20OR9-2 PTPRC XBP1 CCL18 ETV6 AFF3 ENG TCF3 OPN1SW RUNX1 DUX4 DUSP1
SALL4 SELE CDK2 FLT3 BCR CDKN2B TNFRSF13C AKT1 NOTCH1 REL GATA3 TRG DCLRE1C LGALS3 IL1A CXCR4 WNT16 PLA2G4A TRA BLNK LYL1 CRLF2 TP73 IL4 PBX1
RTEL1 PTEN TPD52 CD19 PDLIM5 GNA15 IKZF1 MAPRE1 LBR CDKN1B CD22 ANKS1B SLC3A2 ETV5 EVPL AFF4 DNTT MIR181A1 KLF4 PAX5 ALL1 HIF1A PTGS2 FMN2 CDR3
CDKN2A
